# ZNF865 (zinc finger protein 865)

Organism: Homo sapiens
Source: ChEA3 tissue library, colon
Content: genes co-expressed with the factor in samples of this tissue

Co-expressed genes (300):
FBRSL1, TMEM259, PRR14, FAM89B, ABHD17A, FBRS, REXO1, ANAPC2, PCNX3, HDAC10, SSBP4, OGFR, TBC1D10B, MBOAT7, ATP13A1, SELENOO, DGKZ, PRR12, PRKD2, USF2, EML3, MAP2K7, PPP6R1, UNC93B1, MAP3K11,
STX10, MYPOP, CSNK1G2, CTDNEP1, CRTC2, LRCH4, RP4-583P15.15, CNOT3, FZR1, C1orf159, DCAF15, CLASRP, TMEM86B, TSR3, CSK, GNB2, GSK3A, RFX1, RNPEPL1, UBXN6, SIPA1, PNPLA6, LSM10, CCM2, MIB2,
KLF16, RHOT2, C11orf68, STARD3, FAAP100, ARHGDIA, SNRNP70, LMF2, RNH1, NDOR1, GRK2, ZNF524, RNF31, XKR8, SSNA1, ALDH16A1, NPRL3, SART1, KMT2B, ANKRD13D, EEFSEC, EGLN2, PNKP, TNK2, RARA,
HEXD, AP5B1, SHKBP1, ABHD16B, TSC22D4, INTS11, ZNF276, CRTC1, OXLD1, HSF1, RFNG, TYK2, AMDHD2, FASTK, DENND4B, PAXX, DPP7, SYMPK, DEF8, CDIPT, ARPC1B, TAFAZZIN, ZDHHC8, FPGS, ARF5,
FBXW5, ARHGEF1, GPAA1, CCND3, RNF44, CAPN10, PRKACA, STRN4, SF1, TAF1C, IRF3, ABCA7, CCDC97, ARRDC1, R3HDM4, PPP1R35, PYCR2, ATG4B, EFHD2, IRF2BP1, FAM229A, RASSF1, SETD1B, SLC25A39, CLCN7,
CIC, ARHGAP4, SHARPIN, OTUD5, ORAI1, VPS28, PCIF1, FLOT2, GPX1, SLC19A1, ZFTRAF1, USP21, RPS6KA4, AP5Z1, ZYX, GRINA, AGER, PNPLA2, CNN2, SAP25, VPS9D1, ZNF444, PLPPR2, PACS1, PHF1,
PPP6R2, XAB2, AC002398.9, PTOV1, AC112497.1, NR1H2, CNPY3, AGAP2, NELFB, SCYL1, BAG6, RIN3, NCLN, COTL1, BTBD2, UBE2J2, TSEN34, TBC1D25, DHX34, RHOG, MVB12A, TMC6, SEPTIN9, RELA, ZNF598,
ARHGAP45, ZNF296, VAMP2, ACD, GRK6, BICRA, PCBP1, ATXN7L2, RNF126, MAF1, RING1, STK11, CCDC85B, CYBC1, RNF166, MRTFA, PARP10, ARAP1, SLC66A2, WBP2, GSDMD, FBXL15, SETD1A, TADA3, PXN,
MOGS, INO80E, DXO, FLYWCH1, BRAT1, PIGQ, NPEPL1, DUSP7, AURKAIP1, CLPP, ERF, TMEM250, PYGO2, MED25, MBD6, BCKDK, MED15, SLC2A4RG, ARMC7, RP11-34P13.15, MARCHF9, RGL2, IDUA, CORO7, LPAR2,
CDC34, PITPNM1, POLG, TALDO1, RAVER1, NAPRT, FAM193B, IMPDH1, ZNF428, SLC25A28, MXD4, PCP2, MMP17, BIN1, MLLT1, FLII, IRF5, PHC2, PIDD1, TMEM115, LDB1, CXXC1, BAX, INTS1, INAFM1,
NADK, TBC1D17, IKBKG, PANK4, KCNAB2, RGS19, FLOT1, SH2B2, SLC12A9, TEKTIP1, ZNHIT2, ATXN2L, HDAC5, MCRS1, AIP, PTGES2, SLC44A2, NME3, VSIR, NRADDP, LTB4R, ABTB1, RBM38, SLC38A10, CTDSP1,
DEF6, FCHO1, CARMIL2, U2AF2, PRMT2IP, AKAP17A, TGFB1, CBFA2T3, SDF4, DMTN, ST20, CSNK1D, TNIP2, ZDHHC18, TRIR, NUBP2, TPRA1, XPO6, MEN1, ZNF384, YJU2B, WIZ, HDAC7, TESK1, MAP1S
